# senescence-associated heterochromatin focus

Organism: Macaca mulatta
Source: Gene Ontology annotations
Aspect: cellular component
Evidence codes: ISS sequence or structural similarity

A transcriptionally-silent heterochromatin structure present in senescent cells. Contains the condensed chromatin of one chromosome and is enriched for histone modifications. Thought to repress expression of proliferation-promoting genes.

Genes annotated directly (1):
- HMGA2 (high mobility group AT-hook 2): located in, ISS

Identifier: GO:0035985
Synonyms: SAHF; senescence-associated heterochromatin foci
Parent terms: is a heterochromatin
